# hsa-miR-610

Organism: Homo sapiens
Source: Harmonizome dataset MiRTarBase microRNA Targets
Set type: microRNA
Association: target gene-microRNA associations from low-throughput or high-throughput microRNA targeting studies
Measurement: association by data aggregation

microRNA 610. microRNAs (miRNAs) are short (20-24 nt) non-coding RNAs that are involved in post-transcriptional regulation of gene expression in multicellular organisms by affecting both the stability and translation of mRNAs. miRNAs are transcribed by RNA polymerase II as part of capped and polyadenylated primary transcripts (pri-miRNAs) that can be either protein-coding or non-coding. The primary transcript is cleaved by the Drosha ribonuclease III enzyme to produce an approximately 70-nt stem-loop precursor miRNA (pre-miRNA), which is further cleaved by the cytoplasmic Dicer ribonuclease to generate the mature miRNA and antisense miRNA star (miRNA*) products. The mature miRNA is incorporated into a RNA-induced silencing complex (RISC), which recognizes target mRNAs through imperfect base pairing with the miRNA and most commonly results in translational inhibition or destabilization of the target mRNA. The RefSeq represents the predicted microRNA stem-loop. [provided by RefSeq, Sep 2009] (NCBI Entrez Gene Database, 693195)

Genes (1):
VASP

Link: http://mirtarbase.mbc.nctu.edu.tw/php/detail.php?mirtid=MIRT006292
